developmental and epileptic encephalopathy 105
Homo sapiens, Alliance of Genome Resources disease annotations

A developmental and epileptic encephalopathy characterized by onset of seizures and pituitary insufficiency in the first weeks or months of life with profoundly impaired development that has material basis in homozygous or compound heterozygous mutation in the HID1 gene on chromosome 17q25.

Identifier: DOID:0070391
Synonyms: DEE105; Developmental and Epileptic Encephalopathy 105 with Hypopituitarism; early infantile epileptic encephalopathy 105
Parent terms: is a autosomal recessive disease; is a developmental and epileptic encephalopathy; is a hypopituitarism
Evidence codes: IAGP association of genotype and phenotype

Associated genes (1):
- HID1 (HID1 domain containing): implicated, IAGP
